alcoholic cardiomyopathy
Rattus norvegicus, Rat Genome Database disease ontology annotations

Disease of CARDIAC MUSCLE resulting from chronic excessive alcohol consumption. Myocardial damage can be caused by: (1) a toxic effect of alcohol; (2) malnutrition in alcoholics such as THIAMINE DEFICIENCY; or (3) toxic effect of additives in alcoholic beverages such as COBALT. This disease is usually manifested by DYSPNEA and palpitations with CARDIOMEGALY and congestive heart failure (HEART FAILURE).

Identifier: DOID:12935
Synonyms: alcohol-induced heart muscle disease; dilated cardiomyopathy secondary to alcohol
Parent terms: is a extrinsic cardiomyopathy; is a Alcohol-Related Disorders
Evidence codes: IEP expression pattern; ISO sequence orthology

Genes annotated directly (11):
- Ace (angiotensin I converting enzyme): ISO from GAD PMID:15118671
- Agt (angiotensinogen): ISO from CTD PMID:22497828
- Atg3 (autophagy related 3): treatment, ISO PMID:29039471
- Atg7 (autophagy related 7): treatment, ISO PMID:29039471
- Becn1 (beclin 1): treatment, ISO PMID:29039471
- Nos1 (nitric oxide synthase 1): IEP PMID:17607508
- Pparg (peroxisome proliferator-activated receptor gamma): IEP PMID:18783396
- Rxra (retinoid X receptor alpha): IEP PMID:19791468
- Slc25a4 (solute carrier family 25 member 4): IEP PMID:21169901
- Smad3 (SMAD family member 3): IEP PMID:19080654
- Tnxb (tenascin XB): IEP PMID:19080654
